GO term: positive regulation of gamma-delta T cell differentiation
Species: Rattus norvegicus
Database: Gene Ontology annotations
Description: Any process that activates or increases the frequency, rate or extent of gamma-delta T cell differentiation.
Identifier: GO:0045588
Synonyms: positive regulation of gamma-delta T lymphocyte differentiation; positive regulation of gamma-delta T-cell differentiation; positive regulation of gamma-delta T-lymphocyte differentiation; up regulation of gamma-delta T cell differentiation; up-regulation of gamma-delta T cell differentiation; upregulation of gamma-delta T cell differentiation
Parent terms: is a positive regulation of T cell differentiation; is a regulation of gamma-delta T cell differentiation; is a positive regulation of gamma-delta T cell activation
Regulates: positively regulates gamma-delta T cell differentiation
Aspect: biological process
Evidence codes: IMP mutant phenotype; ISO sequence orthology; ISS sequence or structural similarity

Genes annotated directly (5):
- Sox4 (SRY-box transcription factor 4): involved in, ISO
- Lef1 (lymphoid enhancer binding factor 1): involved in, ISS; ISO
- Nckap1l (NCK associated protein 1 like): involved in, ISO
- Gimap5 (GTPase, IMAP family member 5): involved in, IMP PMID:11859104
- Sox13 (SRY-box transcription factor 13): involved in, ISO

Genes annotated directly: acts upstream of or within, ISO (5):
- Stat5b (signal transducer and activator of transcription 5B)
- Ptprc (protein tyrosine phosphatase, receptor type, C)
- Lck (LCK proto-oncogene, Src family tyrosine kinase)
- Syk (spleen associated tyrosine kinase)
- Stat5a (signal transducer and activator of transcription 5A)
